decreased mean corpuscular hemoglobin concentration
Mus musculus, Mouse Genome Informatics, Mammalian Phenotype annotations of single-gene genotypes

less than the normal Hgb/Hct; the average hemoglobin concentration in a given volume of packed red cells, calculated from the hemoglobin therein and the hematocrit, in erythrocyte indices

Identifier: MP:0005642
Synonyms: decreased MCHC; decreased mean corpuscular haemoglobin concentration; low MCHC; low mean corpuscular haemoglobin concentration; low mean corpuscular hemoglobin concentration; reduced mean corpuscular haemoglobin concentration
Parent terms: is a abnormal mean corpuscular hemoglobin concentration

Genes whose perturbation gives this phenotype (136):
- 4921509C19Rik (RIKEN cDNA 4921509C19 gene): 4921509C19Rik<tm1.1(KOMP)Vlcg>/4921509C19Rik<tm1.1(KOMP)Vlcg>
- Abca6 (ATP-binding cassette, sub-family A member 6): Abca6<tm2b(KOMP)Wtsi>/Abca6<tm2b(KOMP)Wtsi>
- Abcb4 (ATP-binding cassette, sub-family B member 4): Abcb4<em1(IMPC)H>/Abcb4<em1(IMPC)H>
- Abcg8 (ATP binding cassette subfamily G member 8): Abcg8<tm1b(KOMP)Wtsi>/Abcg8<tm1b(KOMP)Wtsi>
- Acy3 (aminoacylase 3): Acy3<em1(IMPC)J>/Acy3<em1(IMPC)J>
- Adamts18 (ADAM metallopeptidase with thrombospondin type 1 motif 18): Adamts18<tm1.1(KOMP)Vlcg>/Adamts18<tm1.1(KOMP)Vlcg>
- Ank1 (ankyrin 1, erythroid): Ank1<Rbc2>/Ank1<Rbc2> PMID:19179303; Ank1<M1Wlst>/Ank1<M1Wlst> PMID:21193012; Ank1<M1Wlst>/Ank1<+> PMID:21193012
- Ap4e1 (adaptor-related protein complex AP-4, epsilon 1): Ap4e1<tm1b(KOMP)Wtsi>/Ap4e1<tm1b(KOMP)Wtsi>
- Appl2 (adaptor protein, phosphotyrosine interaction, PH domain and leucine zipper containing 2): Appl2<tm1.1Test>/Appl2<tm1.1Test> PMID:26445298
- Atp11b (ATPase, class VI, type 11B): Atp11b<em1(IMPC)Tcp>/Atp11b<em1(IMPC)Tcp>
- Atp6v0d1 (ATPase, H+ transporting, lysosomal V0 subunit D1): Atp6v0d1<tm1b(EUCOMM)Hmgu>/Atp6v0d1<+>
- Atp6v1b2 (ATPase, H+ transporting, lysosomal V1 subunit B2): Atp6v1b2<tm1b(KOMP)Wtsi>/Atp6v1b2<+>
- Baz1a (bromodomain adjacent to zinc finger domain 1A): Baz1a<tm1b(EUCOMM)Hmgu>/Baz1a<tm1b(EUCOMM)Hmgu>
- Bcl2l15 (BCLl2-like 15): Bcl2l15<tm1b(EUCOMM)Hmgu>/Bcl2l15<tm1b(EUCOMM)Hmgu>
- Ccdc66 (coiled-coil domain containing 66): Ccdc66<em1(IMPC)Mbp>/Ccdc66<em1(IMPC)Mbp>
- Cdc42 (cell division cycle 42): Cdc42<tm1b(EUCOMM)Hmgu>/Cdc42<+>
- Ceacam5 (CEA cell adhesion molecule 5): Ceacam5<em1(IMPC)Wtsi>/Ceacam5<em1(IMPC)Wtsi>
- Cep290 (centrosomal protein 290): Cep290<em1(IMPC)Mbp>/Cep290<+>
- Chd1 (chromodomain helicase DNA binding protein 1): Chd1<tm1b(KOMP)Wtsi>/Chd1<+>
- Cog6 (component of oligomeric golgi complex 6): Cog6<tm1a(EUCOMM)Wtsi>/Cog6<tm1a(EUCOMM)Wtsi>
- Coq8b (coenzyme Q8B): Coq8b<tm1b(EUCOMM)Hmgu>/Coq8b<+>
- Cp (ceruloplasmin): Cp<tm1b(KOMP)Wtsi>/Cp<tm1b(KOMP)Wtsi>
- Crlf3 (cytokine receptor-like factor 3): Crlf3<tm1a(KOMP)Wtsi>/Crlf3<tm1a(KOMP)Wtsi>
- Cyp19a1 (cytochrome P450, family 19, subfamily a, polypeptide 1): Cyp19a1<tm1b(EUCOMM)Hmgu>/Cyp19a1<tm1b(EUCOMM)Hmgu>
- Ddc (dopa decarboxylase): Ddc<em1(IMPC)Hmgu>/Ddc<+>
- Ecrg4 (ECRG4 augurin precursor): Ecrg4<tm1b(EUCOMM)Hmgu>/Ecrg4<tm1b(EUCOMM)Hmgu>
- Eif2b5 (eukaryotic translation initiation factor 2B, subunit 5 epsilon): Eif2b5<tm1a(EUCOMM)Wtsi>/Eif2b5<+>
- Eps15 (EGFR pathway substrate 15): Eps15<tm1a(KOMP)Wtsi>/Eps15<tm1a(KOMP)Wtsi> PMID:24652767
- Erfe (erythroferrone): Erfe<tm1Lex>/Erfe<tm1Lex> PMID:24880340
- Exd1 (exonuclease 3'-5' domain containing 1): Exd1<tm1b(EUCOMM)Hmgu>/Exd1<tm1b(EUCOMM)Hmgu>
- Exoc6 (exocyst complex component 6): Exoc6<hbd>/Exoc6<hbd> PMID:9292544
- Fech (ferrochelatase): Fech<m1Pas>/Fech<tm1.1(FECH*)Emi> PMID:28093505
- Gabpb2 (GA repeat binding protein, beta 2): Gabpb2<em1(IMPC)Tcp>/Gabpb2<em1(IMPC)Tcp>
- Gas7 (growth arrest specific 7): Gas7<em1(IMPC)J>/Gas7<em1(IMPC)J>
- Gcgr (glucagon receptor): Gcgr<tm1.1(KOMP)Vlcg>/Gcgr<tm1.1(KOMP)Vlcg>
- Glyr1 (glyoxylate reductase 1 homolog (Arabidopsis)): Glyr1<em1(IMPC)Tcp>/Glyr1<+>
- Gnl1 (guanine nucleotide binding protein-like 1): Gnl1<em1(IMPC)Tcp>/Gnl1<em1(IMPC)Tcp>
- Gnptg (N-acetylglucosamine-1-phosphotransferase, gamma subunit): Gnptg<em1(IMPC)Mbp>/Gnptg<em1(IMPC)Mbp>
- Gpi1 (glucose-6-phosphate isomerase 1): Gpi1<b-m1Neu>/Gpi1<b-m1Neu> PMID:8417789; Gpi1<b-m2Neu>/Gpi1<b-m2Neu> PMID:8417789
- Gpr146 (G protein-coupled receptor 146): Gpr146<em1(IMPC)H>/Gpr146<em1(IMPC)H>
- Gpr15 (G protein-coupled receptor 15): Gpr15<em1(IMPC)J>/Gpr15<em1(IMPC)J>
- Gprc5c (G protein-coupled receptor, family C, group 5, member C): Gprc5c<tm1Yhir>/Gprc5c<tm1Yhir> PMID:21840300
- Gramd2b (GRAM domain containing 2B): Gramd2b<em1(IMPC)J>/Gramd2b<em1(IMPC)J>
- Hbb (hemoglobin beta chain complex): Hbb<tm1.1(HBG1,HBB*)Ryan>/Hbb<+> PMID:19098001
- hem6: hem6/hem6 PMID:18780836
- Heph (hephaestin): Heph<sla>/Heph<sla>
- Hnrnph1 (heterogeneous nuclear ribonucleoprotein H1): Hnrnph1<tm1b(KOMP)Wtsi>/Hnrnph1<+>
- Hprt1 (hypoxanthine phosphoribosyltransferase 1): Hprt1<tm1(CUX1)Anep>/Hprt1<+> PMID:17018605
- Il2ra (interleukin 2 receptor, alpha chain): Il2ra<tm1b(EUCOMM)Wtsi>/Il2ra<tm1b(EUCOMM)Wtsi>
- Iqcj (IQ motif containing J): Iqcj<em1(IMPC)J>/Iqcj<em1(IMPC)J>
- Ireb2 (iron responsive element binding protein 2): Ireb2<tm1Roua>/Ireb2<tm1Roua> PMID:21907140; Ireb2<tm1.1Eal>/Ireb2<tm1.1Eal> PMID:24896637
- Itga8 (integrin alpha 8): Itga8<tm1b(KOMP)Wtsi>/Itga8<+>
- Kel (Kell metallo-endopeptidase): Kel<tm1Slee>/Kel<tm1Slee> PMID:23122227
- Kitl (kit ligand): Kitl<Sl-1Neu>/Kitl<Sl-1Neu> PMID:8875893; Kitl<Sl-1Neu>/Kitl<+> PMID:8875893
- Klk5 (kallikrein related-peptidase 5): Klk5<tm2b(KOMP)Wtsi>/Klk5<tm2b(KOMP)Wtsi>
- Lgmn (legumain): Lgmn<tm1Ihn>/Lgmn<tm1Ihn> PMID:19106291
- Lpin2 (lipin 2): Lpin2<tm1b(KOMP)Wtsi>/Lpin2<tm1b(KOMP)Wtsi>
- Med10 (mediator complex subunit 10): Med10<em1(IMPC)J>/Med10<+>
- Mkrn2 (makorin, ring finger protein, 2): Mkrn2<em1(IMPC)Wtsi>/Mkrn2<em1(IMPC)Wtsi>
- Mmaa (methylmalonic aciduria (cobalamin deficiency) type A): Mmaa<em1(IMPC)J>/Mmaa<em1(IMPC)J>
- Mmp11 (matrix metallopeptidase 11): Mmp11<tm1b(EUCOMM)Hmgu>/Mmp11<tm1b(EUCOMM)Hmgu>
- Mospd1 (motile sperm domain containing 1): Mospd1<tm1a(KOMP)Wtsi>/Y
- Myct1 (myc target 1): Myct1<em1(IMPC)Mbp>/Myct1<em1(IMPC)Mbp>
- Myo1c (myosin IC): Myo1c<tm1.1Biat>/Myo1c<tm1.1Biat> PMID:23593477
- Nefh (neurofilament, heavy polypeptide): Nefh<tm1.1(KOMP)Vlcg>/Nefh<tm1.1(KOMP)Vlcg>
- Nfkb1 (nuclear factor of kappa light polypeptide gene enhancer in B cells 1, p105): Nfkb1<tm1a(KOMP)Wtsi>/Nfkb1<tm1a(KOMP)Wtsi>
- Nhlh2 (nescient helix loop helix 2): Nhlh2<tm1b(KOMP)Mbp>/Nhlh2<tm1b(KOMP)Mbp>
- Olah (oleoyl-ACP hydrolase): Olah<tm1b(KOMP)Wtsi>/Olah<tm1b(KOMP)Wtsi>
- Pacsin2 (protein kinase C and casein kinase substrate in neurons 2): Pacsin2<tm1b(EUCOMM)Hmgu>/Pacsin2<tm1b(EUCOMM)Hmgu>
- Pate4 (prostate and testis expressed 4): Pate4<tm1.1(KOMP)Mbp>/Pate4<tm1.1(KOMP)Mbp>
- Pex6 (peroxisomal biogenesis factor 6): Pex6<em1(IMPC)Tcp>/Pex6<+>
- Pfdn6 (prefoldin subunit 6): Pfdn6<tm1.1(KOMP)Vlcg>/Pfdn6<+>
- Pigc (phosphatidylinositol glycan anchor biosynthesis, class C): Pigc<em1(IMPC)J>/Pigc<+>
- Ppie (peptidylprolyl isomerase E (cyclophilin E)): Ppie<em1(IMPC)Tcp>/Ppie<+>
- Ppp1r15b (protein phosphatase 1, regulatory subunit 15B): Ppp1r15b<tm1Dron>/Ppp1r15b<tm1Dron> PMID:19181853
- Ppp5c (protein phosphatase 5, catalytic subunit): Ppp5c<tm1a(EUCOMM)Wtsi>/Ppp5c<tm1a(EUCOMM)Wtsi>
- Prf1 (perforin 1 (pore forming protein)): Prf1<tm1.1(KOMP)Vlcg>/Prf1<tm1.1(KOMP)Vlcg>
- Prkab1 (protein kinase, AMP-activated, beta 1 non-catalytic subunit): Prkab1<tm1b(KOMP)Wtsi>/Prkab1<tm1b(KOMP)Wtsi>; Prkab1<tm1b(KOMP)Wtsi>/Prkab1<tm1b(KOMP)Wtsi> PMID:27666489
- Prkag1 (protein kinase, AMP-activated, gamma 1 non-catalytic subunit): Prkag1<tm1.2Mfor>/Prkag1<tm1.2Mfor> PMID:20881209
- Prkdc (protein kinase, DNA activated, catalytic polypeptide): Prkdc<em2(IMPC)Ics>/Prkdc<em2(IMPC)Ics>
- Prpf40a (pre-mRNA processing factor 40A): Prpf40a<em1(IMPC)J>/Prpf40a<+>
- Prss8 (serine protease 8 (prostasin)): Prss8<tm1b(EUCOMM)Hmgu>/Prss8<+>
- Pxk (PX domain containing serine/threonine kinase): Pxk<em1(IMPC)Tcp>/Pxk<em1(IMPC)Tcp>
- Rab11b (RAB11B, member RAS oncogene family): Rab11b<em1(IMPC)J>/Rab11b<em1(IMPC)J>
- Rab40b (Rab40B, member RAS oncogene family): Rab40b<em1(IMPC)J>/Rab40b<em1(IMPC)J>
- Rai14 (retinoic acid induced 14): Rai14<em1(IMPC)J>/Rai14<+>
- Rai2 (retinoic acid induced 2): Rai2<em1(IMPC)Bay>/Y
- Rasa3 (RAS p21 protein activator 3): Rasa3<scat>/Rasa3<scat> PMID:33370780
- Rd3 (retinal degeneration 3): Rd3<em1(IMPC)Bay>/Rd3<em1(IMPC)Bay>
- Relch (RAB11 binding and LisH domain, coiled-coil and HEAT repeat containing): Relch<em1(IMPC)J>/Relch<em1(IMPC)J>
- Retnlg (resistin like gamma): Retnlg<em1(IMPC)J>/Retnlg<em1(IMPC)J>
- Rhd (Rh blood group, D antigen): Rhd<tm1a(EUCOMM)Wtsi>/Rhd<tm1a(EUCOMM)Wtsi>
- Rnf10 (ring finger protein 10): Rnf10<tm1b(KOMP)Wtsi>/Rnf10<tm1b(KOMP)Wtsi>
- Rpsa (ribosomal protein SA): Rpsa<tm1Ells>/Rpsa<+>
- Sdhb (succinate dehydrogenase complex, subunit B, iron sulfur (Ip)): Sdhb<tm1b(EUCOMM)Hmgu>/Sdhb<+>
- Selenbp1 (selenium binding protein 1): Selenbp1<tm1b(KOMP)Wtsi>/Selenbp1<tm1b(KOMP)Wtsi>
- Sepsecs (Sep (O-phosphoserine) tRNA:Sec (selenocysteine) tRNA synthase): Sepsecs<em1(IMPC)Tcp>/Sepsecs<+>
- Serpinf1 (serine (or cysteine) peptidase inhibitor, clade F, member 1): Serpinf1<tm1e.1(KOMP)Wtsi>/Serpinf1<tm1e.1(KOMP)Wtsi>
- Shprh (SNF2 histone linker PHD RING helicase): Shprh<em1(IMPC)Tcp>/Shprh<em1(IMPC)Tcp>
- Slc11a2 (solute carrier family 11 (proton-coupled divalent metal ion transporters), member 2): Slc11a2<tm1Nca>/Slc11a2<tm1Nca> PMID:15849611
- Slc29a1 (solute carrier family 29 (nucleoside transporters), member 1): Slc29a1<tm2b(NCOM)Mfgc>/Slc29a1<tm2b(NCOM)Mfgc>
- Slc29a3 (solute carrier family 29 (nucleoside transporters), member 3): Slc29a3<em1(IMPC)Wtsi>/Slc29a3<em1(IMPC)Wtsi>
- Slc9a5 (solute carrier family 9 (sodium/hydrogen exchanger), member 5): Slc9a5<em1(IMPC)J>/Slc9a5<em1(IMPC)J>
- Smg9 (SMG9 nonsense mediated mRNA decay factor): Smg9<em1(IMPC)J>/Smg9<+>
- Snx8 (sorting nexin 8): Snx8<tm2a(EUCOMM)Hmgu>/Snx8<tm2a(EUCOMM)Hmgu>
- Sparc (secreted acidic cysteine rich glycoprotein): Sparc<tm1a(EUCOMM)Wtsi>/Sparc<tm1a(EUCOMM)Wtsi>
- Spta1 (spectrin alpha, erythrocytic 1): Spta1<sph-3J>/Spta1<sph-3J> PMID:20056793; Spta1<sph-4J>/Spta1<sph-4J> PMID:20056793
- Steap3 (STEAP family member 3): Steap3<tm1.1Mdf>/Steap3<tm1.1Mdf> PMID:16227996; Steap3<tm1b(EUCOMM)Hmgu>/Steap3<tm1b(EUCOMM)Hmgu>
- Strn4 (striatin, calmodulin binding protein 4): Strn4<tm1b(EUCOMM)Hmgu>/Strn4<+>
- Stx2 (syntaxin 2): Stx2<tm1b(EUCOMM)Wtsi>/Stx2<tm1b(EUCOMM)Wtsi>
- Supt4a (SPT4A, DSIF elongation factor subunit): Supt4a<tm1b(EUCOMM)Hmgu>/Supt4a<+>
- Tal1 (T cell acute lymphocytic leukemia 1): Tal1<tm1Por>/Tal1<tm1Por> PMID:18550854
- Tent5c (terminal nucleotidyltransferase 5C): Tent5c<em1Adki>/Tent5c<em1Adki> PMID:28931820; Tent5c<em1Hncs>/Tent5c<em1Hncs> PMID:31087039
- Tex2 (testis expressed gene 2): Tex2<tm1.1(KOMP)Vlcg>/Tex2<+>
- Tfrc (transferrin receptor): Tfrc<em1(IMPC)H>/Tfrc<+>
- Tm2d1 (TM2 domain containing 1): Tm2d1<em1(IMPC)Bay>/Tm2d1<+>
- Tm9sf2 (transmembrane 9 superfamily member 2): Tm9sf2<em1(IMPC)Tcp>/Tm9sf2<+>
- Tmcc2 (transmembrane and coiled-coil domains 2): Tmcc2<em1Tar>/Tmcc2<em1Tar> PMID:35563652
- Tmem129 (transmembrane protein 129): Tmem129<tm1.1(KOMP)Vlcg>/Tmem129<tm1.1(KOMP)Vlcg>
- Tmprss6 (transmembrane serine protease 6): Tmprss6<tm1Dgen>/Tmprss6<tm1Dgen> PMID:20200349; Tmprss6<tm1Dgen>/Tmprss6<+> PMID:20200349; Tmprss6<tm1b(EUCOMM)Wtsi>/Tmprss6<tm1b(EUCOMM)Wtsi>
- Tomm40 (translocase of outer mitochondrial membrane 40): Tomm40<em1(IMPC)J>/Tomm40<+>
- Tpi1 (triosephosphate isomerase 1): Tpi1<a-m6Neu>/Tpi1<a-m6Neu> PMID:19220926
- Trf (transferrin): Trf<hpx>/Trf<hpx> PMID:3681112
- Trnt1 (tRNA nucleotidyl transferase, CCA-adding, 1): Trnt1<tm1a(EUCOMM)Hmgu>/Trnt1<+>
- Trpc2 (transient receptor potential cation channel, subfamily C, member 2): Trpc2<tm1Dlc>/Trpc2<tm1Dlc> PMID:21924222
- Ttc39a (tetratricopeptide repeat domain 39A): Ttc39a<tm1b(KOMP)Mbp>/Ttc39a<tm1b(KOMP)Mbp>
- Ubn2 (ubinuclein 2): Ubn2<em1(IMPC)Tcp>/Ubn2<+>
- Uck2 (uridine-cytidine kinase 2): Uck2<em1(IMPC)J>/Uck2<em1(IMPC)J>
- Usp12 (ubiquitin specific peptidase 12): Usp12<tm1a(EUCOMM)Hmgu>/Usp12<tm1a(EUCOMM)Hmgu>
- Usp32 (ubiquitin specific peptidase 32): Usp32<em1(IMPC)Mhzh>/Usp32<+>
- Wdr33 (WD repeat domain 33): Wdr33<em1(IMPC)Tcp>/Wdr33<+>
- Wee1 (WEE 1 homolog 1 (S. pombe)): Wee1<tm1b(EUCOMM)Wtsi>/Wee1<+>
- Wnt6 (WNT family member 6): Wnt6<tm1b(NCOM)Mfgc>/Wnt6<+>
- Zfp275 (zinc finger protein 275): Zfp275<tm1.1(NCOM)Mfgc>/Y
- Zfp280d (zinc finger protein 280D): Zfp280d<em1(IMPC)Hmgu>/Zfp280d<em1(IMPC)Hmgu>
- Zfp574 (zinc finger protein 574): Zfp574<em1Btlr>/Zfp574<em1Btlr> PMID:39047044
